# Abnormal isoelectric focusing of serum transferrin

Organism: Homo sapiens
Source: DisGeNET, all sources
Class: Finding

Score 0.1 to 0.3 (15):
- ATP6V1A (ATPase H+ transporting V1 subunit A)
- ATP6V1E1 (ATPase H+ transporting V1 subunit E1)
- MGAT2 (alpha-1,6-mannosyl-glycoprotein 2-beta-N-acetylglucosaminyltransferase)
- PMM2 (phosphomannomutase 2)
- DPM2 (dolichyl-phosphate mannosyltransferase subunit 2, regulatory)
- COG1 (component of oligomeric golgi complex 1)
- MPDU1 (mannose-P-dolichol utilization defect 1)
- COG5 (component of oligomeric golgi complex 5)
- MAN1B1 (mannosidase alpha class 1B member 1)
- DOLK (dolichol kinase)
- ATP6V0A2 (ATPase H+ transporting V0 subunit a2)
- ALG8 (ALG8 alpha-1,3-glucosyltransferase)
- SRD5A3 (steroid 5 alpha-reductase 3)
- RFT1 (RFT1 glycolipid translocator homolog)
- COG7 (component of oligomeric golgi complex 7)

UMLS: C2749688
